# TNP03-related  limb-girdle muscular dystrophy D2 ORPHA:55595

Organism: Homo sapiens
Source: Enrichr library Orphanet Augmented 2021
Set type: genes associated with a disease
Resource: http://www.orphadata.org/

Genes (101):
- CDC25A (cell division cycle 25A)
- SF3A3 (splicing factor 3a subunit 3)
- CHD4 (chromodomain helicase DNA binding protein 4)
- GTPBP4 (GTP binding protein 4)
- LARS1 (leucyl-tRNA synthetase 1)
- CHCHD3 (coiled-coil-helix-coiled-coil-helix domain containing 3)
- LRPPRC (leucine rich pentatricopeptide repeat containing)
- TNPO3 (transportin 3)
- ABCE1 (ATP binding cassette subfamily E member 1)
- XPO1 (exportin 1)
- RFWD3 (ring finger and WD repeat domain 3)
- PUS7 (pseudouridine synthase 7)
- LARS2 (leucyl-tRNA synthetase 2, mitochondrial)
- SND1 (staphylococcal nuclease and tudor domain containing 1)
- SAE1 (SUMO1 activating enzyme subunit 1)
- SF3B3 (splicing factor 3b subunit 3)
- RAN (RAN, member RAS oncogene family)
- UBA2 (ubiquitin like modifier activating enzyme 2)
- WDCP (WD repeat and coiled coil containing)
- KIF11 (kinesin family member 11)
- HNRNPC (heterogeneous nuclear ribonucleoprotein C)
- TSR1 (TSR1 ribosome maturation factor)
- URB2 (URB2 ribosome biogenesis homolog)
- NPM1 (nucleophosmin 1)
- NAT10 (N-acetyltransferase 10)
- WDR43 (WD repeat domain 43)
- HNRNPK (heterogeneous nuclear ribonucleoprotein K)
- HEATR1 (HEAT repeat containing 1)
- MCM4 (minichromosome maintenance complex component 4)
- INCENP (inner centromere protein)
- DNA2 (DNA replication helicase/nuclease 2)
- TARS1 (threonyl-tRNA synthetase 1)
- ARHGAP11A (Rho GTPase activating protein 11A)
- CPSF3 (cleavage and polyadenylation specific factor 3)
- EPRS1 (glutamyl-prolyl-tRNA synthetase 1)
- TOPBP1 (DNA topoisomerase II binding protein 1)
- DDX21 (DExD-box helicase 21)
- DHX9 (DExH-box helicase 9)
- IPO5 (importin 5)
- SET (SET nuclear proto-oncogene)
- NCAPG2 (non-SMC condensin II complex subunit G2)
- BAZ1B (bromodomain adjacent to zinc finger domain 1B)
- NUP107 (nucleoporin 107)
- G3BP1 (G3BP stress granule assembly factor 1)
- PRMT5 (protein arginine methyltransferase 5)
- NOL11 (nucleolar protein 11)
- MTREX (Mtr4 exosome RNA helicase)
- CAPRIN1 (cell cycle associated protein 1)
- NCAPG (non-SMC condensin I complex subunit G)
- PDCD11 (programmed cell death 11)
- PRPF4 (pre-mRNA splicing tri-snRNP complex factor PRPF4)
- CSE1L (chromosome segregation 1 like)
- SUPT16H (SPT16 homolog, facilitates chromatin remodeling subunit)
- NONO (non-POU domain containing octamer binding)
- NUP160 (nucleoporin 160)
- KNSTRN (kinetochore localized astrin (SPAG5) binding protein)
- IARS1 (isoleucyl-tRNA synthetase 1)
- SERBP1 (SERPINE1 mRNA binding protein 1)
- NEMP1 (nuclear envelope integral membrane protein 1)
- SRPK1 (SRSF protein kinase 1)
- NCBP1 (nuclear cap binding protein subunit 1)
- TUBB (tubulin beta class I)
- CDC23 (cell division cycle 23)
- DARS2 (aspartyl-tRNA synthetase 2, mitochondrial)
- TIMELESS (timeless circadian regulator)
- NUP153 (nucleoporin 153)
- CCT8 (chaperonin containing TCP1 subunit 8)
- NUP155 (nucleoporin 155)
- PA2G4 (proliferation-associated 2G4)
- ANAPC1 (anaphase promoting complex subunit 1)
- XRCC5 (X-ray repair cross complementing 5)
- NAA15 (N-alpha-acetyltransferase 15, NatA auxiliary subunit)
- SSRP1 (structure specific recognition protein 1)
- XPO5 (exportin 5)
- WDHD1 (WD repeat and HMG-box DNA binding protein 1)
- NUP205 (nucleoporin 205)
- FANCI (FA complementation group I)
- NUP188 (nucleoporin 188)
- NDC1 (NDC1 transmembrane nucleoporin)
- NUP133 (nucleoporin 133)
- GART (phosphoribosylglycinamide formyltransferase, phosphoribosylglycinamide synthetase, phosphoribosylaminoimidazole synthetase)
- SMARCC1 (SWI/SNF related BAF chromatin remodeling complex subunit C1)
- KPNB1 (karyopherin subunit beta 1)
- NCAPD2 (non-SMC condensin I complex subunit D2)
- RBM12 (RNA binding motif protein 12)
- ERCC6L (ERCC excision repair 6 like DNA helicase)
- ORC1 (origin recognition complex subunit 1)
- EFTUD2 (elongation factor Tu GTP binding domain containing 2)
- ABCF2 (ATP binding cassette subfamily F member 2)
- ZWILCH (zwilch kinetochore protein)
- XPOT (exportin for tRNA)
- DHX15 (DEAH-box helicase 15)
- CIP2A (cellular inhibitor of PP2A)
- POLR2B (RNA polymerase II subunit B)
- SART3 (spliceosome associated factor 3, U4/U6 recycling protein)
- POLR1B (RNA polymerase I subunit B)
- TTI1 (TELO2 interacting protein 1)
- POLA1 (DNA polymerase alpha 1, catalytic subunit)
- INTS13 (integrator complex subunit 13)
- RRP1B (ribosomal RNA processing 1B)
- GEMIN5 (gem nuclear organelle associated protein 5)
